Fanconi anemia complementation group B
Xenopus tropicalis, Alliance of Genome Resources disease annotations

A Fanconi anemia that has material basis in mutation in the FANCB gene on chromosome Xp22.

Identifier: DOID:0111098
Synonyms: FA2; FACB; FANCB; Fanconi pancytopenia type 2
Parent terms: is a X-linked recessive disease; is a Fanconi anemia
Evidence codes: IEA electronic annotation

Associated genes (1):
- fancbl (Fanconi anemia group B protein like): implicated via orthology, IEA based on FANCB (Hsa)
